Gene set: PMC7053507-Data Sheet 1.docx-5-Down-regulated Network 1
Species: Homo sapiens
Database: Enrichr library Rummagene signatures
Study: PMC7053507
Set type: gene sets mined from supplementary tables of open-access papers
Resource: https://rummagene.com/

Labelled down (29):
UBQLN4, MSN, CSNK2B, YWHAQ, VIM, VHL, PCNA, ELAVL1, FN1, VCAM1, NPM1, HSP90AB1, EP300, COPS5, VDAC1, PABPC1, GRB2, NUCLEOLIN, HSP90AB3P, ACTB, PSMB3, H2AX, CDC5L, APP, PSMA3,
IQCB1, PABPC3, UBC, HSPE1
